Opportunistic Infections
Homo sapiens, DisGeNET, all sources

UMLS: C0029118
Class: Disease or Syndrome

Score 0.3 or more (1):
COL1A1

Score 0.1 to 0.3 (1):
TNF

Score below 0.1, mostly text-mined (88):
CD40LG, CCR5, GATA2, IFNG, IL2, IL17A, MS4A1, CD40, EMP1, GEM, HLA-DRB1, IL2RG, IL7R, CXCL8, KIR3DL1, PML, RAG1, TLR4, IL23A, KRT20, AICDA, HAMP, RBM45, AGRP, AHR,
ALB, APOE, APP, FAS, CD9, CD34, COL1A2, CRP, CYBB, DEFB4A, DPYSL2, FCN1, GJB2, GPT, CXCL1, HLA-A, HLA-DQB1, HLA-G, IFNA1, IFNA13, IFNB1, IL4, IL6, IL7, CXCR2,
IL10, IL12RB1, LGALS9, MBP, MMP2, MMP9, NCF2, NOS2, ABCB1, PPIB, RAG2, CCL1, CCL2, SLC6A2, TLR2, IKBKG, FCN3, ARTN, PDLIM7, TMED2, TPPP, CHP1, CARD8, CD274, IL22,
ANO1, ANO2, NOD2, CARD9, CLEC7A, CREB3L1, NRSN1, BTBD8, IFITM5, CCR2, DEFB4B, LINC02605, H3P19
